GO term: somatic diversification of immune receptors via somatic mutation
Species: Rattus norvegicus
Database: Gene Ontology annotations
Description: The process in which immune receptor genes are diversified through somatic mutation.
Identifier: GO:0002566
Parent terms: is a somatic diversification of immune receptors
Child terms with annotated genes: somatic hypermutation of immunoglobulin genes (15)
Aspect: biological process
Evidence codes: ISO sequence orthology

Genes annotated directly (1):
- Adar (adenosine deaminase, RNA-specific): acts upstream of or within, ISO

Further genes annotated to more specific terms (15):
Aicda Exo1 Hmces Mcm3ap Mlh1 Msh2 Msh6 Nuggc Pms2 Polb Polm Polq Rev1 Samhd1 Ung
